Transcription factor: DMTF1 (cyclin D binding myb like transcription factor 1)
Species: Homo sapiens
Database: ChEA3 tissue library, retina
Content: genes co-expressed with the factor in samples of this tissue

Co-expressed genes (300):
PNISR, TTC14, CCDC14, TIA1, ZNF84, SENP7, HNRNPH1, C2CD5, CLK1, WDR19, ZNF117, SFPQ, SF3B1, NKTR, VASH2, NSD3, KIAA0408, HNRNPDL, ANAPC4, MAPK8, MTERF2, ZNF300, RBM5, TRIM24, UBXN7,
NWD2, SREK1, WDR48, HECTD2, CREBZF, SUPT20H, TMTC2, ARGLU1, GTF2IP1, RNPC3, MAP3K7, NAA16, PCGF3, PDE7A, FNBP1L, ZFP62, SORCS1, CCNT2, ADGRL2, PTPRO, AGAP4, CXXC4, ANKRD10, KMT5B, POGZ,
TRIM71, BACH2, OGA, SOX2, TRMT13, UHRF2, SRSF11, FUBP1, ZSCAN9, SLC25A27, LRRN3, PURG, RSRC2, FNBP4, MEX3A, PTPRD, NEK3, PAX6, NR2C2, NBPF12, WDR27, MLLT10, TNKS, C9orf72, U2SURP,
TSTD2, SESTD1, CNOT6, FAM76B, NR2C1, CCT6A3P, EPC2, TFDP2, KIDINS220, TMEM218, TRA2A, SEMA6A, CREB1, ZNF662, NCAM1, NREP, C2orf68, AIF1L, MTF2, NSUN6, GRIP1, EZH2, CUX2, SLC25A36, MTERF4,
MYB, FAM117B, ERV3-1, DACH1, C14orf39, UBR5, HP1BP3, MARCHF6, ZNF251, AHSA2P, PRPF39, DPY19L2, RIMKLB, CCDC34, ZNF22, ZNF248, CRACD, CCDC88A, LRRTM2, PLPPR1, RP3-403A15.5, STMN1, GOLGA6L9, ARHGAP21, TRIM45,
MOB3B, SNAPC3, MARCKS, RBM6, CCDC39, CNTRL, SMARCAD1, PGAP1, RNF144A, NHLRC3, GPM6A, ZC2HC1A, SLC4A8, GRIA2, MAGI1, CCDC112, ZNF767P, PTMA, PPIEL, TMTC4, SRSF10, RBM8A, PCDHB15, RIMS3, KLHL23,
UBXN2B, ARHGEF26, PAN3, ZC3H11A, SNRPGP10, STAG3, SCN3A, GTF2I, H3-3A, RCOR3, ZNF140, ZIC5, TMEM169, ZIC2, SOX4, GTF2IP4, PPWD1, TSC1, STOX2, TRIM33, PRP4K, DTX4, PLXNC1, JAKMIP2, PBRM1,
EPC1, TOX, ZSWIM5, MSANTD2, CNR1, OSGEP, MSL2, PTPRZ1, HNRNPA3, ARK2C, RBPJ, CPSF6, SECISBP2, RBBP4, TRIM52, KLF12, TCERG1, NES, MED28, RBM4B, CELF1, EFCAB7, KLHL7, LUC7L3, HMGB1,
CGGBP1, ZNF605, PHC1, RBM25, LGR4, XPR1, HNRNPK, BHLHE22, MBTD1, MEIS1, MASP2, MED23, EMSY, RNF38, YTHDC1, FAM13B, PHF20L1, MATR3, RUFY2, CPAP, RBM17, POU3F2, RRN3P1, NAA40, HNRNPU,
SRGAP3, DHX9, E2F5, CEP41, TARDBP, ZKSCAN7, CNOT2, C8orf44, HNRNPA1L2, ZNF704, FUT9, ZNF195, MAB21L1, DCAF16, HNRNPR, PTF1A, USPL1, NASP, CEP57, GABPB1, LDLRAD3, THSD7A, RP4-635E18.9, LUC7L, TOP2B,
ZBTB26, GSK3B, SUPT7L, CLK4, TUBE1, BCLAF1, CYP2C8, EIF4G2, ZBED5, ZBTB39, SRSF5, ZBTB10, METTL3, MYEF2, RP11-213G2.5, KIF5C, DCP1A, SETD5, DCTN4, CCNA1, PLEKHA1, YTHDC2, CDH12P2, FAM184A, CELF2,
NAALAD2, SULT1C4, MED13L, AGPAT4, ZNF789, GTF2IRD2B, LSM11, ZNF3, GLCCI1, WASF1, ASCL1, SPIN1, CDC7, NRCAM, ZMAT1, ZNF711, ADAMTS18, ZDHHC17, ZNF154, ZNF202, CYP4F25P, DDX39B, RGS17, INTS8, ZNF318
